Phenotype: interstitial pneumonia
Species: Mus musculus
Database: Mouse Genome Informatics, Mammalian Phenotype annotations of single-gene genotypes
Description: any of a group of inflammatory and fibrotic disorders of the lower respiratory tract, primarily affecting the supporting framework of the lung, including the alveolar wall, but may also involve the small airways and blood vessels of the lung parenchyma
Identifier: MP:0001862
Synonyms: interstitial pneumonitis
Parent terms: is a lung inflammation

Genes whose perturbation gives this phenotype (15):
- Ace2 (angiotensin converting enzyme 2): Ace2<em1(ACE2)Yowa>/Ace2<em1(ACE2)Yowa> PMID:32485164
- Bsg (basigin): Bsg<tm1Tmu>/Bsg<tm1Tmu> PMID:9501026
- Chd2 (chromodomain helicase DNA binding protein 2): Chd2<Gt(RRBO46)Byg>/Chd2<+> PMID:16810678
- Dpp4 (dipeptidylpeptidase 4): Dpp4<tm1(DPP4)Vlcg>/? PMID:26124093
- Fasl (Fas ligand): Fasl<gld>/Fasl<gld> PMID:6693832
- Fen1 (flap structure specific endonuclease 1): Fen1<tm3.1Bhsh>/Fen1<tm3.1Bhsh> PMID:17589521; Fen1<tm3.1Bhsh>/Fen1<+> PMID:17589521
- Nfkbiz (nuclear factor of kappa light polypeptide gene enhancer in B cells inhibitor, zeta): Nfkbiz<tm1Aki>/Nfkbiz<tm1Aki> PMID:23453632
- Prkdc (protein kinase, DNA activated, catalytic polypeptide): Prkdc<hanky>/Prkdc<hanky>
- Ptpn6 (protein tyrosine phosphatase, non-receptor type 6): Ptpn6<me-v>/Ptpn6<me-v> PMID:6380298; Ptpn6<me-B2>/Ptpn6<me-B2> PMID:21435452
- Rela (Rela proto-oncogene, NFKB subunit): Rela<tm2.1Gho>/Rela<tm2.1Gho> PMID:20713516
- Scara5 (scavenger receptor class A, member 5): Scara5<tm1Ktry>/Scara5<tm1Ktry> PMID:23499552
- Sirt1 (sirtuin 1): Sirt1<tm1Mcby>/Sirt1<tm1Mcby> PMID:12482959
- Spta1 (spectrin alpha, erythrocytic 1): Spta1<sph-ha>/Spta1<sph-ha> PMID:8355480
- Tgfb1 (transforming growth factor, beta 1): Tgfb1<tm1N>/Tgfb1<tm1N> PMID:8421714
- Wipf1 (WAS/WASL interacting protein family, member 1): Wipf1<tm1Geha>/Wipf1<tm1Geha> PMID:17086554
